Organism: Homo sapiens
Source: Enrichr library Enrichr Users Contributed Lists 2020
Set type: gene lists contributed by users
Resource: https://maayanlab.cloud/Enrichr

Genes (281):
APOL2, GPR42, SP110, FFAR3, ZBP1, STAT1, SLC26A11, NAGK, DRAP1, DPEP2, SGK1, SLC27A3, IRF2, RABGAP1L, ETV6, TRIM24, PRKD2, RPGRIP1, SHISA5, IDO1, ZC3HAV1, IVNS1ABP, PARP14, VAT1, ZNRF2,
IDH2, AFF1, PLAC8, UBE2L6, OASL, PSTPIP2, ZNF697, UBE2J1, CNDP2, APOL6, APOBEC3F, GALM, ATXN7, SECTM1, IRF1, ADAR, FMNL2, UBE2S, TAP1, LGALS3BP, BRCA2, THBD, BAK1, SAMD9L, FOXD4,
CYBB, TRIM56, RNF31, RASGRP1, IFIT3, HAS3, GIMAP8, LMO2, ABCD1, FCGR1BP, TDRD7, HDLBP, EPSTI1, UTRN, PATL1, GSDMD, APOBEC3D, COLQ, NCOA7, MAP2K6, GAPDH, IL1RN, SIGLECL1, TMEM123, TLR7,
TRAFD1, ST3GAL5, DUSP5, RAD51, GNB4, FOXD4L1, CMPK2, GBP5, OAS3, GRAMD1C, RAB39A, KPNB1, DISC1, ISG20, HEATR5A, PARP9, DCAF6, FOXD4L6, PIGY, IFIH1, DOCK4, FOXD4L3, DDX60, STAT2, OGFR,
GLS, MNDA, MTO1, STX17, GAS6, SLC6A20, SP100, ZFYVE26, NTNG2, PPM1K, NFKBIE, USP18, TNK2, LCP2, CXCL10, RPS20, LACTB, CHRNB2, AKAP10, GTPBP1, KLHDC7B, GIMAP4, DHX58, MSR1, ZNFX1,
CBR1, TRIM9, TOR1A, FMR1, BST2, LAP3, NPC2, TBPL1, MX1, SLC39A3, INPP4B, SAMD4A, UBA7, TRIM14, TLDC2, AIM2, NOD1, CMTR1, CHMP5, SP140L, CDK17, PSMB8, USP41P, FAM111A, ASPHD2,
NCOA3, PLSCR1, TRIM38, TVP23A, SIGLEC1, RIN2, PANK2, DAPP1, TMEM62, GCH1, GBP2, USP25, MTFR1, PIK3AP1, APOL1, LAMP3, ACOT9, ACO1, HELZ2, RIPK2, RSAD2, UNC93B1, TRIM21, ZCCHC4, ECPAS,
SLC5A3, MLKL, STX6, SLFN12, MX2, ISG15, RIPK1, SCARB2, PSME2, RTCB, ZCCHC2, PSMB10, PTP4A1, HNRNPLL, DTX3L, IFI35, APOBEC3H, SIGLEC24P, OAS2, PNPT1, SLFN12L, NRIP3, CHRNB1, NCF1C, TMEM268,
XRN1, RTP4, HIRA, EIF4G3, SNTB1, OAS1, EPS8, TYMP, CUL1, MAFB, PARP10, APOBEC3B, AGPAT4, PHF11, ANKRD22, SORT1, PARP12, LYSMD2, PYHIN1, NCF1B, HERC6, XAF1, PTGDR, MRPS33, SLFN5,
NADK, EIF2AK2, PI4K2B, NLRC5, NCF1, FBXO6, TNFSF13B, WSB2, PSMB9, TOR1B, IFI44, ABTB2, IFIT1, PPARA, CAPNS2, PARP4, FGD2, HSH2D, GBP1, RNF213, SRGAP2, MYOF, PML, PIWIL4, ADORA2B,
NMI, C3AR1, IFIT2, IRF9, RBM43, FOXD4L5, SERPING1, IFIT1B, PDE4D, ASCL2, PSME1, FOXD4L4, RBCK1, SAMHD1, SAT1, STX11, GBP3, CIMAP1B, APOBEC3G, ABCC5, SNX20, TNFAIP6, FCGR1A, FUT4, HDAC2,
IFI44L, DCLRE1A, IL15, SP140, PRKCE, TNFSF10

Gene list: For Compare4
